GO term: spindle envelope
Species: Drosophila melanogaster
Database: Gene Ontology annotations
Description: An organelle envelope that surrounds the chromosomes and the central part of the spindle apparatus during mitosis and meiosis; observed in many invertebrates. The spindle envelope consists of membrane layers, called parafusorial membranes, derived from endoplasmic reticulum membrane; in male meiosis it forms during prometaphase and persists until early in the ensuing interphase.
Identifier: GO:0070732
Parent terms: is a organelle envelope
Aspect: cellular component
Evidence codes: IDA direct assay

Genes annotated directly (6):
- chb (chromosome bows): located in, IDA PMID:23520495
- LamC (Lamin C): located in, IDA PMID:18562695
- nudE (nudE): located in, IDA PMID:19417004
- Pdi (Protein disulfide isomerase): located in, IDA PMID:17914057
- Rab11 (Rab11): located in, IDA PMID:17914057; IDA PMID:19934220
- vib (vibrator): located in, IDA PMID:16431372; IDA PMID:22946051
